calyx of Held
Homo sapiens, miEAA, miRPathDB GO Cellular component mature

microRNAs (4):
- hsa-miR-524-3p
- hsa-miR-744-5p
- hsa-miR-525-3p
- hsa-miR-221-3p
